adipose tissue development
Gallus gallus, Gene Ontology annotations

The process whose specific outcome is the progression of adipose tissue over time, from its formation to the mature structure. Adipose tissue is specialized tissue that is used to store fat.

Identifier: GO:0060612
Parent terms: is a connective tissue development; part of animal organ development
Child terms with annotated genes: fat pad development (1)
Aspect: biological process
Evidence codes: IBA biological aspect of ancestor; IEA electronic annotation; ISS sequence or structural similarity

Genes annotated directly (2):
- ARID5B (AT-rich interaction domain 5B): involved in, IEA; ISS
- GPR82 (G protein-coupled receptor 82): involved in, IBA

Genes annotated directly: involved in, IEA (8):
- FTO (FTO, alpha-ketoglutarate dependent dioxygenase)
- HRAS (HRas proto-oncogene, GTPase)
- LRP5 (LDL receptor related protein 5)
- PAXIP1 (PAX interacting protein 1)
- SH3PXD2B (SH3 and PX domains 2B)
- SYNGAP1 (synaptic Ras GTPase activating protein 1)
- VPS13B (vacuolar protein sorting 13 homolog B)
- ZNF516 (zinc finger protein 516)

Further genes annotated to more specific terms (1):
- DGAT2 (diacylglycerol O-acyltransferase 2)
